ketone oxidation
Mus musculus, MouseCyc, ConsensusPathDB

Genes (7):
Bdh1, Oxct1, Bdh2, Acat2, Oxct2a, Oxct2b, Acat1
